hydroperoxy icosatetraenoate dehydratase activity
Rattus norvegicus, Gene Ontology annotations

A hydroperoxy icosatetraenoate = an oxoicosatetraenoate + H2O.

Identifier: GO:0106256
Parent terms: is a hydro-lyase activity
Aspect: molecular function
Evidence codes: IEA electronic annotation; ISO sequence orthology; ISS sequence or structural similarity

Genes annotated directly (3):
- Aloxe3 (arachidonate epidermal lipoxygenase 3): enables, IEA; ISS; ISO
- Tbxas1 (thromboxane A synthase 1): enables, IEA; ISS; ISO
- Ptgis (prostaglandin I2 synthase): enables, IEA; ISS; ISO

Genes annotated directly: enables, IEA (5):
- AABR07054614.1
- Alox15 (arachidonate 15-lipoxygenase)
- Cyp1a1 (cytochrome P450, family 1, subfamily a, polypeptide 1)
- Cyp1a2 (cytochrome P450, family 1, subfamily a, polypeptide 2)
- Cyp1b1 (cytochrome P450, family 1, subfamily b, polypeptide 1)
